Organism: Gallus gallus
Source: Gene Ontology annotations
Aspect: biological process
Evidence codes: IEA electronic annotation

Genes annotated directly (1):
- PLPPR4 (phospholipid phosphatase related 4): involved in, IEA

Further genes annotated to more specific terms (7):
- SLC27A1 (solute carrier family 27 member 1)
- SLC27A2 (solute carrier family 27 member 2)
- RPS6KB1 (ribosomal protein S6 kinase B1)
- SLC27A6 (solute carrier family 27 (fatty acid transporter), member 6)
- SLC2A1 (solute carrier family 2 member 1)
- CD36 (CD36 molecule)
- ACSL1 (acyl-CoA synthetase long-chain family member 1)

GO term: lipid import into cell
The directed movement of a lipid from outside of a cell into a cell. This may occur via transport across the plasma membrane or via endocytosis.
Identifier: GO:0140354
Parent terms: is a lipid transport
Child terms with annotated genes: long-chain fatty acid import into cell (7)
